Compound: thiotepa
Species: Homo sapiens
Database: DSigDB
Evidence: approved drug, PubChem bioassay activity

Targets (8):
- AR (androgen receptor): Potency 57.9253 uM
- ERAP1 (endoplasmic reticulum aminopeptidase 1)
- GMNN (geminin DNA replication inhibitor): Potency 2.0596 uM
- HPGD (15-hydroxyprostaglandin dehydrogenase): Potency 10.0 uM
- PRMT1 (protein arginine methyltransferase 1)
- TDP1 (tyrosyl-DNA phosphodiesterase 1): Potency 1.2995 uM; Potency 1.4581 uM; Potency 2.0596 uM; Potency 2.3109 uM
- TP53 (tumor protein p53): Potency 14.4263 uM; Ratio Potency (uM) 21.1749 uM
- VDR (vitamin D receptor): Potency 89.1251 uM
